Organism: Homo sapiens
Source: ChEA3 tissue library, retina
Content: genes co-expressed with the factor in samples of this tissue

Co-expressed genes (300):
SPIN3, SUGP2, RBM39, ZNF211, DNAAF9, ZMAT1, OFD1, DLG3, HMGN1, RP4-669P10.19, SEZ6L, EWSR1, ZNF776, ZNF133, TMEM121B, ZNF550, DDX17, CEP95, RP5-981L23.2, ZNF417, TMEM35A, SS18L1, PAXBP1, CECR2, HTATSF1,
YPEL1, ZNF841, LUC7L3, CASC3, MSL1, ZNF711, ZNF528, DNMT3B, DCAF8, PAK5, CBFA2T2, OGT, KIZ, NOVA2, GTF2IP1, PJA1, ARK2C, STX16-NPEPL1, RBM6, NINL, GPRASP3, LRRC37B, ZNF134, SRSF6, RGL4,
LUC7L, TEX14BP, ANP32A, MTMR4, NALF2, GDPD2, TTC3, MAGEE2, FAM219B, SON, ZNF606, PCDH19, ZNF671, SRSF5, CH17-258A22.4, PIP4K2B, PAFAH1B1, INTS6L, SLC25A14, ZCCHC18, NCOA5, CDH20, GTF2IP4, RBMX, SEPTIN3,
ZNF266, LYSMD4, CYP2D6, GPR173, MYT1, SEPTIN6, RAE1, KIAA0753, ADARB1, ZIC3, ZCCHC12, PHC1, NXF2B, WSB1, HDAC6, NCAN, PARP6, GOLGA6L9, ADNP, MATCAP1, MUM1, RP11-242D8.2, SHISA7, KCTD15, RFPL3S,
MKRN1, POGZ, RP11-258C19.4, NXF4, ZNF763, ANKZF1, ZNF160, MBTD1, ZNF227, CTD-3018O17.5, ZNF586, DACH2, MAGOH2P, SLC7A3, TRA2A, HNRNPA2B1, ZNF551, ZNF781, ZNF558, VEZF1, VSTM2B, ZNF182, CLK1, DRP2, SCML2P2,
SLC25A27, TCP11X2, RTL5, ZNF577, THOC2, CPSF7, TP53BP1, HMGN2P15, DDX42, ZNF302, CELF5, MTMR3, POLR3F, TRAPPC13P1, ZNF154, ACIN1, USP43, RBBP6, TCEAL7, SMIM17, ZDHHC8BP, VN1R108P, ZNF821, ZNF532, ATAT1,
KIAA0408, KLHL14, ZNF146, ZNF304, NREP, ZKSCAN2, MTERF4, RALGAPA2, CARD8, RAB11FIP1P1, CDK5RAP3, HNRNPUL2, MKS1, NCBP3, CSRNP2, ZNF404, ERVK3-1, ZSCAN29, PLCG1, PCYT1B, RBM5, ZIK1, NUDT11, PRPSAP2, ZNF397,
COPG2, CACNG4, NPIPP1, MMD, YTHDC1, RP11-182J1.14, MEAF6, ZFP90, ZNF75D, RHBDL3, MTCYBP21, ZNF627, DPY19L3, IFT27, DDX5, MTERF2, CTCF, RBM4B, DDX39B, RAB28P5, LGI4, CTD-2542C24.3, LSM14B, SLITRK2, SUPT7L,
RALGPS1, TMSB15A, BRWD3, CRKL, PEG3, GRIPAP1, OGA, PAK3, GNG2, SETD4, ZNF83, ZNF521, TRO, FXYD7, CENPVL1, RP11-141O19.1, BRD7, FUS, HNRNPA3, DCAF7, RRP7BP, EPX, CTC1, MAGEA8, ZNF512,
RP11-266L9.6, FAM238A, CD200, TRIM52, NSG2, ZNF738, ZNF112, CBLN2, HNRNPH3, ARGLU1, SRRM2, GABBR1, ZNF559, CBFA2T3, FXYD6, SAFB, MAPT, RND2, TFCP2, H1-0, DYNC1LI2, NEXMIF, POLI, RBM22, SHD,
PCMTD2, YJEFN3, PABPN1, MTCL2, AP4B1, GSE1, DYNC1I2, RIMS3, TEKT1, WASH5P, CBX1, BNIP3P9, SMARCE1, TTLL9, TARDBP, RPAIN, DMTF1, AF011889.5, RBL2, GGT7, MARF1, ZSCAN26, MSI2, CASK, MYO15B,
ZNF175, ADAMTS18, MAP6, ZNF24, SETD5, C2CD5, ATP9A, H2BW2, GOLGA6L4, WDR19, REEP1, ELMO2, CD24, DNALI1, NXF1, ZNF443, PKIA, GPRASP2, ILF3, ZNF137P, PDE9A, AC006115.6, DCTN5, METTL3, FNBP4

Transcription factor: ZNF337 (zinc finger protein 337)
